GO term: intracellular receptor signaling pathway
Species: Bos taurus
Database: Gene Ontology annotations
Description: The series of molecular signals initiated by a ligand binding to a receptor located within a cell.
Identifier: GO:0030522
Synonyms: intracellular receptor mediated signaling pathway; intracellular receptor-mediated signaling pathway; intracellular receptor-mediated signalling pathway
Parent terms: is a intracellular signal transduction
Child terms with annotated genes: cytoplasmic pattern recognition receptor signaling pathway (37); nuclear receptor-mediated signaling pathway (53)
Aspect: biological process
Evidence codes: IBA biological aspect of ancestor; IEA electronic annotation

Genes annotated directly (2):
- NR1H3 (nuclear receptor subfamily 1 group H member 3): involved in, IEA; IBA
- PPARG (peroxisome proliferator activated receptor gamma): involved in, IEA; IBA

Genes annotated directly: involved in, IEA (27):
RORA NR4A3 PPARD NR6A1 STAT3 NR5A2 RXRB NR2F2 PPARA NR5A1 RORC NR2C1 AHRR AR RORB NR4A1 NR1I2 ESRRA NR2F1 HNF4A THRA NR2E3 NR4A2 NR2F6 NR2E1
ARNT SREBF1

Genes annotated directly: involved in, IBA (6):
- NR1D1 (nuclear receptor subfamily 1 group D member 1)
- NR1D2 (nuclear receptor subfamily 1 group D member 2)
- NR1H2 (nuclear receptor subfamily 1 group H member 2)
- NR1H4 (nuclear receptor subfamily 1 group H member 4)
- NR1I3 (nuclear receptor subfamily 1 group I member 3)
- VDR (vitamin D receptor)

Further genes annotated to more specific terms (81):
ABHD2, ACTN4, ALOXE3, ALPK1, C16H1orf116, CCDC62, CGAS, DAXX, DDX17, DDX41, DDX5, DHX58, DNAJA1, ESR1, ESR2, ESRRB, ESRRG, FAM120B, GPER1, HAVCR2, HMGB1, HNF4G, IFIH1, INAVA, IRAK1,
IRAK4, IRF5, IRF7, KDM4C, LACC1, MAVS, MED1, MYD88, NCOA1, NCOA3, NEDD4, NKX3-1, NLRP1, NLRP3, NOD1, NOD2, NR3C1, OR51E2, OTULIN, PARK7, PDE3A, PGR, POU4F2, PTF1A, PYCARD,
RARA, RARB, RARG, RBFOX2, RIPK2, RNF135, RNF34, RWDD1, RXRA, RXRG, SNW1, SRC, STING1, TBK1, THRB, TICAM1, TIFA, TLR3, TLR7, TLR8, TLR9, TMF1, TNIP2, TRAF3IP3, TRAF6,
TRIP4, UBE3A, UNC93B1, WBP2, YWHAH, ZDHHC7
